regulation of heart rate by cardiac conduction
Mus musculus, Gene Ontology annotations

A cardiac conduction process that modulates the frequency or rate of heart contraction.

Identifier: GO:0086091
Parent terms: is a regulation of heart rate; is a cardiac conduction
Aspect: biological process
Evidence codes: IBA biological aspect of ancestor; IDA direct assay; IEA electronic annotation; IGI genetic interaction; IMP mutant phenotype; ISO sequence orthology; ISS sequence or structural similarity

Genes annotated directly (19):
- Kcne4 (potassium voltage-gated channel, Isk-related subfamily, gene 4): involved in, IBA
- Scn5a (sodium channel, voltage-gated, type V, alpha): acts upstream of or within, IMP (occurs in heart) PMID:11972032; IMP (occurs in heart) PMID:15809371; IMP PMID:15932895; IMP (occurs in right ventricle cardiac muscle) PMID:16172272; 1 more | involved in, IEA; ISO
- Kcne2 (potassium voltage-gated channel, Isk-related subfamily, gene 2): involved in, IBA; ISO
- Rbfox2 (RNA binding protein, fox-1 homolog (C. elegans) 2): acts upstream of or within, IMP PMID:32109384
- Src (src proto-oncogene, non-receptor tyrosine kinase): involved in, IGI with Cav1 PMID:25017399
- Cacna2d1 (calcium channel, voltage-dependent, alpha2/delta subunit 1): involved in, ISS; IEA; ISO
- Cacna1d (calcium channel, voltage-dependent, L type, alpha 1D subunit): acts upstream of or within, IMP (occurs in sinoatrial node) PMID:12700358 | involved in, IEA; ISO
- Ace (angiotensin I converting enzyme): involved in, IMP (occurs in heart left ventricle; occurs in cardiac muscle cell) PMID:25017399
- Kcne1 (potassium voltage-gated channel, Isk-related subfamily, member 1): acts upstream of or within, IMP (occurs in heart ventricle) PMID:14561835 | involved in, IBA; IEA; ISO
- Cacnb2 (calcium channel, voltage-dependent, beta 2 subunit): involved in, ISS; IEA; ISO
- Kcnh2 (potassium voltage-gated channel, subfamily H (eag-related), member 2): acts upstream of or within, IDA (occurs in heart ventricle) PMID:10843886; ISO | involved in, IBA; ISO
- Gja5 (gap junction protein, alpha 5): acts upstream of or within, IMP PMID:11046183
- Bin1 (bridging integrator 1): involved in, IMP (occurs in cardiac muscle cell) PMID:24836577
- Cacna1c (calcium channel, voltage-dependent, L type, alpha 1C subunit): involved in, ISS; ISO
- Ank2 (ankyrin 2, brain): involved in, IMP (occurs in cardiac muscle cell) PMID:11781319; IMP PMID:12571597; IMP PMID:15178757; ISO
- Kcnd3 (potassium voltage-gated channel, Shal-related family, member 3): involved in, IEA; ISO | acts upstream of or within, IMP (occurs in cardiac muscle cell) PMID:32109384
- Akap9 (A kinase anchor protein 9): involved in, ISO
- Isl1 (ISL1 transcription factor, LIM/homeodomain): acts upstream of, IMP PMID:26193633
- Cav1 (caveolin 1, caveolae protein): involved in, IMP PMID:25017399

Genes annotated directly: involved in, IEA; ISO (14):
Dsp Jup Dsg2 Scn2b Dsc2 Hcn4 Kcna5 Ctnna3 Kcnj5 Kcnj2 Scn4b Trpm4 Kcnq1 Pkp2

Genes annotated directly: involved in, IBA; IEA; ISO (4):
Kcne3, Kcne5, Scn1b, Scn3b
